# spinocerebellar ataxia

Organism: Homo sapiens
Source: Harmonizome dataset GAD Gene-Disease Associations
Set type: disease
Association: gene-disease associations curated from genetic association studies
Measurement: genetic association by data aggregation from genome-wide association and other genetic association studies

A spinocerebellar degeneration that is characterized by degeneration of the cerebellum leading to loss of muscle coordination. (Human Disease Ontology, DOID_1441)

Genes (15):
- ATN1 (atrophin 1)
- ATXN1 (ataxin 1)
- ATXN10 (ataxin 10)
- ATXN2 (ataxin 2)
- ATXN3 (ataxin 3)
- ATXN7 (ataxin 7)
- ATXN8OS (ATXN8 opposite strand lncRNA)
- CACNA1A (calcium voltage-gated channel subunit alpha1 A)
- FGF14 (fibroblast growth factor 14)
- FMR1 (fragile X messenger ribonucleoprotein 1)
- ITPR1 (inositol 1,4,5-trisphosphate receptor type 1)
- KCND3 (potassium voltage-gated channel subfamily D member 3)
- PRKCG (protein kinase C gamma)
- SCA18 (spinocerebellar ataxia 18 (sensory with neurogenic muscular atrophy))
- TMEM240 (transmembrane protein 240)
